Organism: Homo sapiens
Source: Enrichr library GeDiPNet 2023
Set type: genes associated with a disease
Resource: http://gedipnet.bicnirrh.res.in/

Genes (35):
APOE, ATP7A, BLOC1S6, BTNL2, CBS, CLCN7, CTNS, DCPS, EPG5, GLI3, HLA-DRB1, HRAS, KRAS, KRT14, KRT5, LAMTOR2, LYST, MITF, MTOR, MYO5A, NRAS, PAH, PCSK1, POLH, POMC,
RAB27A, RHOA, SLC17A5, SLC35A2, SMO, TYR, UBE3A, UROS, WDR73, XPC

Gene set: Hypopigmentation Disorder
